GO0043434 response to peptide hormone stimulus
Rattus norvegicus, miEAA, miRWalk GO mature

microRNAs (14):
rno-let-7d-5p, rno-miR-1-3p, rno-miR-133a-3p, rno-miR-133b-3p, rno-miR-144-3p, rno-miR-15b-5p, rno-miR-16-5p, rno-miR-221-3p, rno-miR-222-3p, rno-miR-29a-3p, rno-miR-29b-3p, rno-miR-29c-3p, rno-miR-30c-5p, rno-miR-98-5p
